# TERF1 (telomeric repeat binding factor 1)

Organism: Homo sapiens
Source: ChEA3 tissue library, endocrine glands
Content: genes co-expressed with the factor in samples of this tissue

Co-expressed genes (300):
HJURP, POP1, PAICS, ZIC2, SKA3, GBX2, NCEH1, GINS1, SLC17A3, AC125634.1, BCO1, MGAT5B, NYX, COTL1, ABCA12, NKX2-5, TAS2R2, KIF11, RP11-356M20.1, KIF18B, GALNT14, PAX2, INTS8, RP11-381E24.1, MKI67,
RP11-564D11.3, TM4SF18, SLC7A5, IRAK1, HAVCR1, HNF1B, RHBDL3, SHCBP1, CEP55, ALX4, AC013444.1, WWTR1, KRT81, ELFN2, RRAS2, MCM4, LY6K, BTBD16, ZNF488, KIF23, WNT10B, NXPE3, LRRN4, ZW10, ARSL,
ANLN, ZIC5, MYH16, FOXM1, CTB-60B18.15, LBR, NCAPH, WNT7B, SUZ12, PABPC1, RP13-644M16.5, RP11-49I11.3, ADAMTS3, GPR45, PKHD1, KIF14, SLC7A1, ZWINT, EIF4EBP1, ECT2, CPNE7, SNX18P7, RP11-49I11.2, NOLC1, DHFR,
SLCO1B1, NCAPD2, HPCAL1, TRNP1, CHAMP1, RGS20, CNN2P1, HKDC1, TPX2, ALPK2, EIF3H, ACTL8, TFAP2A, RP5-903E17.2, NIBAN1, FOSL1, AURKA, RAD54B, PKMYT1, B4GALNT1, MSANTD3, ARMH3, TFDP1, RP11-318K12.1, MYBL2,
PTDSS1, TM4SF19-DYNLT2B, KPNB1, CDC73, SMC4, SERTAD4, IMPDH1, UBASH3B, RACGAP1, PKN3, ARHGAP11A, SACK1D, B3GALT5, PLEC, NUP35, CATSPERQ, RALGPS2, HSP90AB1, RP11-1166P10.1, MTMR6, TCF19, RP11-989E6.13, SLCO1B3, CALB2, KIFC1,
SNX10, TYMS, GNRHR2P1, FANCI, MTFR2, UGT2B7, UTP23, NCAPG, CSE1L, NPM1, CPNE3, SLCO1B7, CDCA8, CEP78, ASAP1, GFUS, CENPF, ARL4C, HSP90AA1, ESPL1, UCK2, FLG, CH17-296N19.1, CCNA2, RP11-125H8.1,
ANKRD33B, TLL2, NEK6, KCNMA1, SUMO3, PHF19, PLK2, FIGN, SAPCD2, C18orf54, INCENP, TACC3, TUBA1C, IPO9, CCT3, ARMC1, OR1F1, CCT2, ENO1, IL31RA, TMPO, FEN1, PARP1P1, PKM, LMNB2,
NLGN1, RUMY4, IARS1, CGB8, SSR3, PM20D2, PSMD2, GOLGA8UP, CDCA5, SMC3, CES1P2, DHFRP1, DTYMK, RFWD3, S1PR5, NUP188, METAP1, MTDH, CNIH2, MCM6, HECW1, CCDC50, PRKDC, FJX1, STIL,
BRCC3, SP140, RP13-644M16.1, H2AC3P, JPT2, UTP25, CIMIP2C, OR2AG2, YDJC, MTCL1, BNC1, RAD51AP1, NDFIP2, FOXF2, IGSF23, AC114776.1, POLR3G, DDX18, METAP2, DDX21, RAD21, CCDC88A, S100A16, CPPED1, RP4-576H24.4,
CHRAC1, RP11-125O5.2, ELAVL1, EIF5A, CCT6A, ASPM, TUBB, RP11-805F19.4, RP11-146E13.5, TFAM, TOR4A, PAX6, PRKCE, ILDR2, HSPA8, KIF4A, NRAS, NBN, AC005363.9, CDC45, RP11-40F6.1, TEX15, TRMT13, PSMD11, BTG4,
CLCA3P, RBIS, KIF20A, C12orf75, CDCA7, IKBIP, ANXA2P3, DSCC1, FLNA, EXT1, SYT16, CPA6, SNX25P1, PPP2R3A, RB1, MPZL1, AC007325.3, AC023491.1, CDKN2A, ABCA17P, RP1-13D10.2, DHX9, LFNG, UHRF1, ZNF738,
APOBEC3B, MLLT11, CHST3, TOP2A, CIP2A, GUCA1C, TNFRSF11A, LAMB3, SLC20A1, AIMP1P2, TPT1P5, TGS1, MAD2L1, TSR1, DEK, ST13P20, R3HDM1, NUS1P2, CBX2, RP13-1032I1.10, ADAMTS16, EXOSC2, RUMY2, RP13-685P2.7, TAF5L
